Organism: Mus musculus
Source: Gene Ontology annotations
Aspect: biological process
Evidence codes: IEA electronic annotation; ISO sequence orthology

Genes annotated directly (2):
- Slc38a3 (solute carrier family 38, member 3): involved in, ISO; IEA
- Slc38a5 (solute carrier family 38, member 5): involved in, IEA; ISO

GO term: asparagine transmembrane transport
The directed movement of asparagine across a membrane.
Identifier: GO:1903713
Parent terms: is a amino acid transmembrane transport; is a nitrogen compound transport; is a carboxylic acid transmembrane transport
Child terms with annotated genes: L-asparagine import across plasma membrane (1)
